remodelling
Homo sapiens, Harmonizome dataset GeneRIF Biological Term Annotations

Set type: biological term
Association: gene-biological term associations from literature-supported statements describing functions of genes
Measurement: association by literature curation

Genes (155):
PLAUR, RAD51, ARF6, SCN5A, MYO1B, PLTP, NPY, PRKN, ERBB2, ACTR5, TNF, TPM4, ANGPT2, TLR8, MMP14, HOXB5, PDGFRB, ATR, BAG1, FGF2, KCNQ1, PIGF, MYL2, APBB1IP, MEP1B,
DNM1L, SMARCA4, SOST, UCHL1, MMP1, ATP1A2, MSX1, NR3C2, TIMP1, TGM2, COL1A1, MMP9, MMP7, TJP1, PPARGC1A, CDKN2A, NOS3, MMP2, TGFB1, MMP21, CYP11B2, HIF1A, ADAMTS1, KAT6B, NOD2,
SATB1, GDF15, ADRB2, BMP7, THBS1, SPP1, ADAM33, NRP1, CHIT1, CACNA1S, CCNB1, AKT1, FGD1, LEFTY1, TPSAB1, ENG, CFTR, CXCL13, KCNK2, NPPB, RETNLB, ANXA5, LGALS3, EGFR, CDH1,
STAT1, DMP1, CTTN, VEGFA, TNFSF12, FPR3, CCL18, AGR2, IL21, NFKBIZ, IL13, IGF1, CHD4, ACTA1, IL17A, PIK3CG, ERBB3, MYO1C, MIR146A, PBRM1, IL6, NODAL, F2RL1, STAT3, NPY1R,
BMP6, PLXNB1, MMP26, PRKD1, SIRT6, EEF1A2, TNNI2, CUL4A, RUNX2, TWIST1, UTS2B, CXCR4, CRP, ATM, MTSS1, PTX3, HLA-G, FPR2, PPARG, FLNA, TGFBR1, CCR5, TNFSF11, ENPP2, FABP4,
ADM, SNAI1, NHS, YWHAB, IL23A, FLII, ANGPT1, SNAI2, DES, ATP2A2, PRKDC, EMP1, LHX1, MCPH1, APP, H2AX, CLDN1, FOXP3, MRC2, SLC9A1, HMGB1, HSPA12B, ERBB4, NOX4, MIR155,
ELOB, TP53, P4HB, CTSB, TNFRSF11B
